Weberian apparatus
Danio rerio, ZFIN single-gene phenotypes, by affected structure or process

The Weberian apparatus consists of the modified anteriormost four vertebrae and associated structures of otophysans which transduce sound or pressure waves from the tunica externa of the swim bladder to the inner ear (Alexander, 1962).

Identifier: ZFA:0001188
Parent terms: is a anatomical entity; is a anatomical cluster; part of vertebral column
Child terms with annotated genes: Weberian ossicle (4); Weberian vertebra (11)
Aspect: zebrafish anatomy

Genes whose perturbation gives this phenotype (3):
- chd7 (chromodomain helicase DNA binding protein 7): (decreased size) chd7<iaf17/iaf17> ZDB-PUB-240314-5; (decreased thickness) chd7<iaf17/iaf17> ZDB-PUB-240314-5; (chondrocyte decreased amount) chd7<iaf17/iaf17> ZDB-PUB-240314-5
- fgfr3 (fibroblast growth factor receptor 3): (morphology) fgfr3<zf3388/zf3388> (AB) ZDB-PUB-200710-20; (morphology) fgfr3<zf3389/zf3389> (AB) ZDB-PUB-200710-20
- trpm7 (transient receptor potential cation channel, subfamily M, member 7): (malformed) trpm7<j124e1/j124e1> ZDB-PUB-050413-15; (condensed) trpm7<j124e1/j124e1> ZDB-PUB-050413-15

Further genes annotated to more specific terms (8):
nkx3-2, meox1, hoxb5a, aldh1a2, hoxb6a, hmx1, adrb3b, hoxc6a
